CASS4 (Homo sapiens): relations recorded in MSigDB transcription factor motif sets

CASS4 has its expression controlled by CEBPA; CEBPB; HLF; RUNX2.